# CHEMBL213505

Organism: Homo sapiens
Source: DSigDB
Evidence: kinase inhibitor profiling, Roche panel

Targets (6):
- FLT1 (fms related receptor tyrosine kinase 1): Ki 10.0 nM
- FLT3 (fms related receptor tyrosine kinase 3): Ki 3.16228 nM
- FRK (fyn related Src family tyrosine kinase): Ki 7.94328 nM
- HIPK4 (homeodomain interacting protein kinase 4): Ki 12.5893 nM
- KDR (kinase insert domain receptor): Ki 12.5893 nM
- RET (ret proto-oncogene): Ki 10.0 nM
